# toxic metabolite repair

Organism: Aspergillus nidulans FGSC A4
Source: Gene Ontology annotations
Aspect: biological process
Evidence codes: IEA electronic annotation

A cellular process that, through single- or multi-step enzymatic reactions, repairs toxic endogenous compounds, formed as by-products of primary metabolism, by converting them into useful metabolites.

Genes annotated directly (1):
- ANIA_02970 (4-nitrophenylphosphatase): involved in, IEA

Identifier: GO:0110052
Parent terms: is a metabolite repair; is a cellular detoxification
